Gene list: nuclear periphery (GO:0034399)
Species: Caenorhabditis elegans
Database: WormEnrichr library GO Cellular Component AutoRIF
Set type: genes linked to the term through PubMed papers that mention both

Genes (63):
anc-1, atx-2, bub-1, cdk-1, cec-4, daf-16, dao-5, dnc-1, dnc-2, egl-27, emr-1, gei-17, glh-1, glh-2, glh-4, goa-1, gpr-1, hal-3, ham-3, hpl-2, klp-18, lem-2, let-526, lig-4, lin-13,
lin-40, lin-5, lmn-1, lrp-1, mel-28, mesp-1, mut-14, mut-16, myo-3, ncbp-2, nhr-23, nhr-60, npp-16, ooc-3, ooc-5, par-3, pgl-1, pha-4, puf-8, ran-1, rba-1, rrf-1, sao-1, set-16, set-25,
sir-2.1, smo-1, smut-1, spt-16, sun-1, swsn-2.2, swsn-7, tcc-1, tcer-1, unc-116, unc-83, unc-84, vps-34
